# regulation of leukocyte cell-cell adhesion (GO:1903037)

Organism: Homo sapiens
Source: miEAA, GO Annotations indirect mature

microRNAs (46):
- hsa-miR-10a-3p
- hsa-miR-1180-3p
- hsa-miR-1234-3p
- hsa-miR-130a-5p
- hsa-miR-136-5p
- hsa-miR-186-3p
- hsa-miR-199a-3p
- hsa-miR-2115-5p
- hsa-miR-224-3p
- hsa-miR-23a-3p
- hsa-miR-23b-3p
- hsa-miR-23c
- hsa-miR-3121-3p
- hsa-miR-3130-3p
- hsa-miR-3143
- hsa-miR-335-5p
- hsa-miR-338-3p
- hsa-miR-3662
- hsa-miR-383-3p
- hsa-miR-3913-3p
- hsa-miR-3977
- hsa-miR-4486
- hsa-miR-4530
- hsa-miR-4649-5p
- hsa-miR-4793-3p
- hsa-miR-489-3p
- hsa-miR-493-5p
- hsa-miR-515-5p
- hsa-miR-516a-3p
- hsa-miR-516b-3p
- hsa-miR-519e-5p
- hsa-miR-5571-5p
- hsa-miR-5586-5p
- hsa-miR-5696
- hsa-miR-576-3p
- hsa-miR-579-3p
- hsa-miR-661
- hsa-miR-664b-3p
- hsa-miR-6729-5p
- hsa-miR-6850-3p
- hsa-miR-6885-3p
- hsa-miR-7107-5p
- hsa-miR-7162-5p
- hsa-miR-767-5p
- hsa-miR-7703
- hsa-miR-939-3p
